Curated Gene Ontology annotations of one organism
Evidence codes: IPI physical interaction; ISS sequence or structural similarity

cinnamyl-alcohol dehydrogenase activity (molecular function, GO:0045551)
- CAD (Probable cinnamyl alcohol dehydrogenase): enables, ISS

coniferyl-alcohol dehydrogenase activity (molecular function, GO:0050268)
- CAD: enables, ISS

identical protein binding (molecular function, GO:0042802)
- Q7Y0Q9 (Cysteine proteinase inhibitor): enables, IPI with UniProtKB:Q7Y0Q9 PMID:23241243

Organism: Saccharum officinarum
